Organism: Xenopus tropicalis
Source: Alliance of Genome Resources disease annotations
Evidence codes: IEA electronic annotation

Associated genes (1):
- nup133 (nucleoporin 133kDa): implicated via orthology, IEA based on NUP133 (Hsa)

Disease: nephrotic syndrome type 18
A familial nephrotic syndrome that has material basis in by homozygous or compound heterozygous mutation in the NUP133 gene on chromosome 1q42.
Identifier: DOID:0080393
Synonyms: NPHS18
Parent terms: is a autosomal recessive disease; is a familial nephrotic syndrome
